Organism: Xenopus tropicalis
Source: Alliance of Genome Resources disease annotations
Evidence codes: IEA electronic annotation

Associated genes (1):
- serpinf1 (serpin peptidase inhibitor, clade F (alpha-2 antiplasmin, pigment epithelium derived factor), member 1): implicated via orthology, IEA based on SERPINF1 (Hsa), Serpinf1 (Mmu)

Disease: osteogenesis imperfecta type 6
An osteogenesis imperfecta that has material basis in mutation in the SERPINF1 gene on chromosome 17p13.3.
Identifier: DOID:0110350
Synonyms: OI6; OI, type VI; osteogenesis imperfecta, type VI; SERPINF1-RELATED CONDITION
Parent terms: is a monogenic disease; is a osteogenesis imperfecta
